Organism: Mus musculus
Source: CellMarker 2.0
Tissue: Intestine
Condition: normal

Marker genes (2):
- Lgr5 (leucine rich repeat containing G protein coupled receptor 5): experiment (PMID 30905741)
- Olfm4 (olfactomedin 4): experiment (PMID 30905741)

Cell type: Fast-cycling stem cell, Intestine
Papers: Insulin-like Growth Factor II: An Essential Adult Stem Cell Niche Constituent in Brain and Intestine. Stem cell reports 2019 (PMID 30905741)
